# pancreatic epsilon cell differentiation

Organism: Macaca mulatta
Source: Gene Ontology annotations
Aspect: biological process
Evidence codes: IEA electronic annotation

The process in which relatively unspecialized cells acquire specialized structural and functional features of a pancreatic epsilon cell. A pancreatic epsilon cell is a cell in the pancreas that secretes ghrelin.

Genes annotated directly (1):
- RFX6 (regulatory factor X6): involved in, IEA

Identifier: GO:0090104
Synonyms: pancreatic E cell differentiation
Parent terms: is a enteroendocrine cell differentiation; part of endocrine pancreas development
